# HCC1806 (part 1 of 2)

Organism: Homo sapiens
Source: Harmonizome dataset CCLE Cell Line Gene CNV Profiles
Set type: cell line
Association: gene-cell line associations by copy number variation of gene across cell lines
Measurement: copy number variation by microarray

disease: primary acantholytic squamous cell carcinoma (Cell Line Ontology, CLO_0003644)

High copy number (1268):
ZNF837, PDE11A, CYFIP1, ZNF418, C19orf18, GPC3, GPC4, ZNF497, ZNF274, LOC100128398, ZSCAN18, ZNF544, KIAA1549L, ZNF8, ZSCAN1, ZNF132, ZNF135, CHMP2A, TRIM28, SLC27A5, PRKRA, TFDP3, TTN-AS1, PJVK, LOC646862,
MZF1, CENPBD2P, A1BG-AS1, A1BG, ZNF324B, ZNF324, ZSCAN22, UBE2M, TTN, CCDC141, OSBPL6, ZBTB45, USP26, ZNF584, ZNF329, ZNF431, NIPA1, GOLGA6L1, LOC283683, ZNF256, RBM45, MIR4754, ZNF446, ZNF606, PLEKHA3,
FKBP7, TUBGCP5, LOC100131691, WHAMMP3, TRMT61B, PCARE, PPP1CB, SPDYA, PLB1, SLC35F6, CENPA, LOC100505716, FOSL2, CIB4, CIMIP2C, KCNK3, DPYSL5, HADHB, HADHA, SELENOI, DRC1, TRIM54, MPV17, SLC30A3, UCN,
DNAJC5G, OTOF, KIF3C, ADGRF3, EMILIN1, KHK, PRR30, PREB, ABHD1, SLC5A6, OST4, CGREF1, TCF23, RAB10, AGBL5, ATRAID, TMEM214, MAPRE3, GAREM2, CAD, MIR1258, CWC22, CTXN2, SLC12A1, HAVCR1P1,
ZNF254, ITIH2, KIN, ATP5F1C, TAF3, GATA3-AS1, GATA3, CHEK2P2, GOLGA6L6, GOLGA8CP, ZNF724, ZNF728, ZNF91, ZNF681, ZNF726, RPSA2, SNORD89, CNOT11, LONRF2, RNF149, MIR5696, CHST10, CREG2, NMS, RFX8,
PDCL3, SMPD1, RRP8, APBB1, TIMM10B, DNHD1, OR6A2, OR2AG1, OR10A2, OR10A4, ILK, ARFIP2, OR2D2, TAF10, MRPL17, OR2AG2, HPX, RBMXL2, ZNF214, DCHS1, TPP1, GVINP1, OR10A5, NLRP14, ZNF675,
CDC42EP3, LOC100288911, CYP1B1, CYP1B1-AS1, UBE3A, ATP10A, LINC00929, MIR4715, GTF3C2, GTF3C2-AS1, EIF2B4, SERHL, RRP7A, GOLGA8DP, MYEF2, SLC24A5, ATL2, CDKL4, GOLGA8EP, MAP4K3, KCNG3, LOC388942, LINC02898, RGS9, GNA13,
PKDCC, HS6ST2, EDN1, NIPA2, HIVEP1, UGGT1, CLIP4, MIR4263, TOGARAM2, EHD3, SRD5A2, NLRC4, YIPF4, SPAST, SLC30A6, XDH, DPY30, MIR4765, CAPN14, MYADML, GALNT14, CNGA4, C11orf42, FHIP1B, OR52B2,
OR52W1, LOC728730, CAVIN3, HNRNPLL, SERHL2, HERC2, ZNF215, LRCOL1, P2RX2, PGAM5, ANKLE2, PXMP2, POLE, GEMIN6, MORN2, DHX57, REREP3, THUMPD2, PDZD9, UQCRC2, OR4N3P, OR4N4, OR4M2, MOSMO, VWA3A,
TRIM3, OR2D3, HERC2P3, SNORD53, GABRA5, BRSK2, TOLLIP-DT, MUC2, MUC5B, TOLLIP, MUC6, CEBPZ, SULT6B1, CEBPZOS, GPATCH11, STRN, FEZ2, HEATR5B, EIF2AK2, VIT, PRKD3, NDUFAF7, QPCT, SLC8A1, CRIM1,
SNORD115-14, SNORD115-16, SNORD115-17, SNORD115-27, SNORD115-18, SNORD115-19, SNORD115-13, SNORD115-41, SNORD115-40, SNORD115-48, SNORD115-20, SNORD115-23, SNORD115-22, SNORD115-25, SNORD115-24, SNORD115-26, SNORD115-28, SNORD115-37, SNORD115-33, SNORD115-30, PWAR4, SNORD115-34, SNORD115-35, SNORD115-38, SNORD115-39,
SNORD115-47, SNORD115-42, SNORD115-45, SNORD115-44, SNORD115-1, SNORD115-2, PHACTR1, RTP1, ZNF513, FTH1P3, PPM1G, SNX17, GABRB3, LOC100128714, SNORD116-6, SNORD116-25, SNORD116-27, SNORD116-21, SNORD64, SNORD107, SNORD108, SNORD116-10, SNORD116-12, SNORD116-5, SNORD116-7,
SNORD116-24, SNORD116-26, SNORD116-22, SNORD116-23, SNORD116-28, PWARSN, PWAR5, SNHG14, SNORD116-9, SNORD116-8, SNORD116-4, SNORD116-1, SNORD116-3, SNORD116-2, SNORD116-20, SNORD116-29, SNORD116-19, SNORD116-18, SNORD116-11, SNORD116-13, SNORD116-15, SNORD116-14, SNORD116-17, SNORD116-16, PWAR1,
CXADRP2, LOC646214, GOLGA8IP, AMZ2P1, RPS5, RETSAT, TGOLN2, SNORD92, LOC375196, ARHGEF33, SOS1, SNURF, AXIN2, TMEM178A, HERC2P7, LRRC37A3, EML4, MIR558, ADTRP, KRTCAP3, FNDC4, NRBP1, GCKR, IFT172, TSLIG3A,
TTC27, LOC100271832, CAPN13, LINC00486, LINC00173, SNORD115-21, SNORD115-31, SNORD115-15, SNORD115-32, RPL31, OCA2, CHFR, GOLGA3, COX7A2L, TBC1D8, CEND1, PIDD1, SLC25A22, CD151, RPLP2, POLR2L, CRACR2B, SNORA52, PNPLA2, TSPAN4,
HERC2P9, TMEM80, EPS8L2, LOC171391, CHID1, GATD1, AP2A2, TALDO1, FBRSL1, KCMF1, SLC8A1-AS1, LINC00662, LBH, YPEL5, ELF5, CAT, PTPN5, ZNF10, ZNF268, NDN, MIR4486, NAV2-AS4, NAV2-AS5, KCNC1, SERGEF,
MYOD1, NCR3LG1, KCNJ11, ABCC8, C11orf58, OR7E14P, CSRP3, E2F8, PIK3C2A, MRGPRX2, ZDHHC13, RPS13, USH1C, LMO2, PLEKHA7, RPL39L, RTP4, SST, MASP1, RTP2, CD59, C11orf91, FBXO3, CEP112, BCL6,
LOC100131635, MAGEL2, SNORA3A, RPL27A, SNORA3B, TRIM66, TMEM9B, AKIP1, NRIP3, C11orf16, ASCL3, RASGRP3, PWRN1, NPAP1, MTA3, HAAO, OXER1, PLEKHM1P1, ARHGAP27P1, BABAM2, ZNF512, SLC4A1AP, SUPT7L, GPN1, SPATA31H1,
RBKS, CCDC121, MRPL33, BABAM2-AS1, BIRC6, SMURF2, NPAS2, B3GLCT, TMEM86A, SPTY2D1, MRGPRX3, SAA3P, TSG101, MISFA, LDHAL6A, UEVLD, SAA1, MRGPRX4, LDHC, LOC494141, SAA2-SAA4, SAA4, SAA2, HPS5, GTF2H1,
LDHA, ANKAR, OSGEPL1, ORMDL1, ASNSD1, PMS1, SLC40A1, LOC727924, LTBP1, SEMA6D, LOC440910, POTEE, GOLGA8S, TCF7L1, MIR3973, LDLRAD3, EHF, ZNF140, WDR75, TPH1, MKRN3, MIR4508, FANCF, SLC17A6, ANO5,
WDR43, DENND2B, ZNF605, PWRN2, MIR4694, LOC100126784, DBX1, SNORD115-8, SNORD115-7, SNORD115-6, SNORD115-4, NUCB2, SNORD115-3, RMDN2, PDE4DIP, LINC00635, TCP11L1, LINC00294, CSTF3, CSTF3-DT, ZNF143, LOC644656, HIPK3, SCUBE2, KRT8P41,
MIR5691, STK33, NBEAP1, BBX, SNORD115-43, SNORD115-29, SNORD115-36, SNORD115-11, POP4, OR6Q1, IGSF22, SAAL1, CDK15, AKAP19, MSTN, LPP-AS2, FLJ42393, DENND5A, LCLAT1, MAT2A, LOC100630918, GGCX, WEE1, ZNF385B, COL3A1,
MIR3606, MIR1245A, MIR1245B, FJX1, TRIM44, PAMR1, ZNF26, CALCB, OR9Q2, GRAP, OR1S1, OR1S2, OR10W1, OR10Q1, OR5B17, CCDC179, SVIP, SNORD115-5, SNORD115-9, SNORD115-12, SNORD115-10, GAS2, COPB1, MIR4299, PSMA1,
PRCP, FAM181B, SNORD109A, SNORD109B, INSC, LINC00636, MIR4300, HTATIP2, IFT70A, IFT70B, C19orf12, SNRPN, LOC284395, VSTM2B, SLC6A5, FOXK2, HIBCH, TPPP, TMEM41B, MIR3129, LOC440028, DIRC1, SBF2-AS1, OR5B21, OR5B3,
OR5B2, OR5B12, LPXN, ZNF84, CALCA, CYP2R1, OR9I1, OR9Q1, PDE3B, CAPRIN1, NOMO3, BTBD18, SELENOH, RAB30-DT, DDIAS, SNORA70E, PCF11, ANKRD42, CCDC90B, PRKCD, SOX6, PRMT3, PTH, APLNR, OR5M1,
P2RX3, SWAP70, PRG2, DSCC1, SLC43A1, TIMM10, CCKBR, RTN4RL2, UBE2L6, SMTNL1, SSRP1, CNOT12, TAF2, ENPP2, LPP, COL5A2, MIR1343, APIP, CCN3, ABTB2, NAT10, RRAS2, MIR3128, LOC100130691, RAB30,
MED19, TMX2, ZDHHC5, CLP1, SERPING1, HNRNPA3, NFE2L2, MIR130A, YPEL4, PRG3, MIR561, LRRC55, OR5AP2, OR5AR1, OR9G1, OR9G9, AGPS, FOXQ1, SLC43A3, PLEKHF1, SERPINB1, LINC01600, GMDS-DT, FOXF2, RAG1,
RAG2, TRAF6, IFTAP, PRR5L, OR9G4, FOXC1, WRNIP1, RNU6-16P, COMMD9, BMAL1, BTBD10, GRAPL, EFNA5, TFPI, DEK, SPON1, OR5AK2, CD44, SLC1A2, PDHX, BDNF, CTNND1, MIR548A1, FAR1, GABRG3,
IRF4, RNF144B, CCNE1, MIR610, KIF18A, MYLK4, MIR4639, MYLIP, RPP40, PPP1R3G, MIR3691, MTBP, LYRM4, OR5AK4P, DKK3, ECI2, PRP4K, FAM217A, FAM50B, TEX56P, TMX2-CTNND1, METTL15, F13A1, FSHB, LOC285768,
GMPR, STMND1, NRN1, ZNF613, USP47, MRPL13, CALCRL, CDYL, HUS1B, MIR4437, GULP1, KCNA4, SSR1, SNRNP48, DSP, MICAL2, ID4, MBOAT1, PRRT3-AS1, CRELD1, PRRT3, HULC, SLC35B3, LOC100506207, PARVA,
ARL14EP, ATXN1, CIDEC, JAGN1, IL17RE, ARPC4-TTLL3, TTLL3, RPUSD3, IL17RC, TRPC4, POSTN, DEPTOR, PXDC1, LOC100505835, LINC00906, LINC00547, RBM24, TUBB2B, SERPINB6, LINC01011, TUBB2A, LOC100507194, BPHL, SERPINB9P1, SERPINB9,
LINC00571, UFM1, NQO2, HTATSF1P2, RIPK1, LIN7C, BDNF-AS, ZSWIM2, ZNF649, GMDS, BMP6, ZNF804A, TXNDC5, CCDC57, NAV2, SCARNA27, EEF1E1, BLOC1S5, EEF1E1-BLOC1S5, PIP5K1P1, URI1, BLOC1S5-TXNDC5, KDM1B, FHAD1, NEUROD1,
ITGA4, NUP35, DNAJC10, FRZB, DUSP19, NCKAP1, PPP1R1C, ITPRID2, EXOSC8, ALG5, MPPED2, CAP2, CSNK1A1L, SUPT20H, LINC00958, RASSF10, SNTB1, LUZP2, PSMG4, KIF9, SPDYC, CAPN1, COL14A1, LY86-AS1, CCDC34,
LGR4, TMEM14C, TMEM14B, MAK, PLET1, PTS, TEX12, IL18, SDHD, TIMM8B, BCO2, BCL2L14, ZNF841, ZNF614, ZNF350, AAR2, FDXACB1, CFAP68, CSNK1D, RREB1, SLC16A3, TPMT, NHLRC1, GCM2, SYCP2L,
SNX32, OVOL1, DCDC1, RFXAP, AP5Z1, MIR4656, FAM8A1, FOXK1, TEAD1, OR8U8, RCN1, PDE1A, PAX6, IMMP1L, COXFA4, TFAP2A, TFAP2A-AS1, SLC22A20P, DNAJC24, MIR5689, LINC00518, LY86, GYPE, FAM171B, CCNA1,
SERTM1, PSMG3, TFAMP1, PSMG3-AS1, RNASEH2C, KAT5, C6orf52, E2F3, EPB41L1, PIH1D2, NORAD, DLAT, GCNT2, NKAPD1, C11orf52, DIXDC1, CRYAB, HSPB2-C11orf52, HSPB2, ELP4, FSIP2, SMAD9, ZDHHC4, INTS15, ZNF853,
ZNF12, RIOK1, MAB21L1, TTYH1, POU2AF2, AP5B1, ZC3H15, LINC00457, NUP153, CDKAL1, PAX6-AS1, CERKL, ZAR1L, N4BP2L1, MICOS10P1, N4BP2L2-IT2, GRID2IP, FAM220A, N4BP2L2, RAC1, KDELR2, CNBD2, CYTH3, SOHLH2, SPART-AS1,
UBE2E3, KIF9-AS1, SPART, DCLK1, ELOVL2-AS1, ELOVL2, SCIN, MIOS, RPA3, MICALL2, INTS1, UMAD1, MIR34C, MIR34B, BTG4, MAFK, TMEM184A, TMEM106B, ARL4A, PMS2CL, FIBIN, BBOX1, PAK1IP1, GJD2, MRM2,
ZNF432, NUDT1, DAGLB, KATNBL1, SNX8, ZNF615, DPH6-DT, MIR4510, SMIM13, ERVFRD-1, PHF14, NBEA, RNF216P1, RADIL, PAPOLB, ELFN1, TMEM170B, RBAKDN, RBAK, RBAK-RBAKDN, MIR4655, MMD2, SLC22A23, MIR339, RFC3,
EIF3B, CHST12, LOC100132078, EXOC2, DTNBP1, CARD11, ITGAV, PER3P1, GYPA, LINC00366, BRCA2, ALG9, PPP2R1B, LAYN, HOATZ, AIMP2, ICA1, EIF2AK1, MUC15, SLC5A12, USP42, PDS5B, MIR320D1, POU2AF1, MIR4491,
NEDD9, C1GALT1, ETV6, GLCCI1, OCM, SLC29A4, MIR621, SLC25A15, MRPS31, MAD1L1, EMC7, PGBD4, LPCAT4, NUTM1, EMC4, NOP10, SLC12A6, NHLRC3, LOC100130357, TBC1D7, FBXW8, AVEN, CHRM5, GPR146, GPER1,
ZNF815P, BRAT1, FLJ44511, PDGFA, AMZ1, LINC00423, TTYH3, KL, STARD13-AS, CDC42BPB, RNU6-76P, ZFAND2A, UNCX, LINC03124, GFOD1, CDRT15P3, SIK2, RNF216-IT1, TNRC18, WIPI2, MIR4648, LFNG, POLA2, SEPTIN10, MIR3942,
LHFPL6, TPTE2P5, COL28A1, ANP32AP1, ZNF770, THSD7A, AQR, CD83, MCUR1, NOL7, RANBP9, ACTC1, NXPH1, PROSER1, LINC00605, TNFAIP2, EXOC3L4, LOC442497, FOXL3-OT1, STOML3, GET4, MIR4305, ALK, LOC100131257, COG6,
SHISA2, ADAP1, FAM20C, RNF6, SUN1, RNF216, FREM2, DNAAF5, CDK8, PRKAR1B, RNF182, VWDE, ACTB, FSCN1, MIR589, FBXL18, MIR4492, UPK2, LINC00548, LINC00332, CXCR5, BCL9L, FOXO1, CCDC169, CCDC169-SOHLH2,
DDX6, ANO3, HSF2BP, SIRT5, TREH, PHLDB1, KIF13A, GOLGA6L7, NSMCE3, PMS2, SLC46A3, PTEN, GOLGA8B, LINC00598, MIR708, MIR5579, POU2AF3, COLCA1, CAGE1, LOC100289656, IQCE, PDCD6IPP2, MIR3656, TRAPPC4, RPS25,
RPL23AP64, CHLSN, GNA12, MTIF3, GTF3A, WASF3, GPR12, GSX1, POLR1D, LNX2, PLEKHM1, B4GALNT3, KHDRBS2, POMP, CYP2W1, COX19, SLC7A1, GALM, SRSF7, IFT46, ARCN1, SH3RF3, RASL11A, SNORD102, SNORA27,
RPL21, ZNF490, MTUS2-AS1, CDX2, HIF3A, PPP5C, MIR4266, STARD13, UBL3, PDX1, PAN3-AS1, TJP1, URAD, MPZL3, MPZL2, SCN2B, PAN3, JAML, CD3E, FLT1, SCN4B, ZNF890P, TMPRSS4, ENTREP2, PGC,
TFEB, MDFI, MEDAG, IL10RA, USP12, TEX26-AS1, LINC00398, TM4SF18, CD3D, CCZ1, CCDC77, KDM5A, DPH6, LINC00544, LINC00297, KATNAL1, HSPH1, APBA2, ATP5F1EP2, SMIM35, FRS3, TOMM6, PRICKLE4, RNU6-78P, RXFP2,
ZNF791, CD3G, CENATAC, UBE4A, ATP5MG, LINC00426, FARS2, HMGB1, USPL1, MTUS2, NINJ2, TTC36, TMEM25, ZNF564, FOXR1, ZNF44, SNORD41, FBXW9, DHPS, MAN2B1, WDR83, WDR83OS, TNPO2, GET3, TRIR,
LOC100131626, ZNF488, TMEM51, TENM4, FLT3, ALOX5AP, NARS2, USP49, ZNF563, ZNF442, JARID2, FRY, MBD5, ZNF709, ZNF799, TEX26, GDF2, GDF10, RBP3, GDPD4, WNK1, MYO7A, ZNF443, USP35, LOC100130264,
LINC00865, DNTT, OPALIN, TM9SF3, AAMDC, TLL2, KMT2A, CLNS1A, AQP11, PAK1, CYP2C8, CYP2C9, CYP2C18, MIR4484, DHX32, BCCIP, BLNK, MIR3157

Low copy number (1783):
SMIM14, IMMP2L, NFATC2, RIC8A, CIMAP1A, NPFFR2, ADNP, ADAMTS17, TSHR, RXRG, FBXW2, SIRT3, UGDH-AS1, PCDHB3, BAZ1B, TPTE, ZNF226, BAGE4, BAGE2, BAGE3, BET1L, LOC90784, MIR4780, THNSL2, SMYD1,
KRCC1, FABP1, CHMP3, MIR4779, SNORD94, KDM3A, RNF103, PTCD3, POLR1A, LOC284950, VAMP5, VAMP8, TMEM150A, C2orf68, RNF181, USP39, ATOH8, SFTPB, GNLY, MRPS23, KCTD9, LRFN3, POLR2I, WDR62, ZNF790,
ZNF850, TBCB, NPHS1, HCST, COX7A1, TYROBP, ZNF565, ZNF146, GEN1, MSGN1, RAD51AP2, RDH14, WHAMMP2, TRABD2A, RPIA, SPMIP9, EIF2AK3, FOXI3, MYCN, MYCNOS, DDX1, RARB, TMEM191A, NT5C1B, NT5C1B-RDH14,
CAPG, SH2D6, CD8A, ANAPC1P1, ERN2, PLK1, DCTN5, UBFD1, COG7, PALB2, EARS2, GGA2, PDE8B, LOC644189, ZNF529, ZNF382, ZNF260, THAP8, CLIP3, ALKBH6, SDHAF1, ILKAP, LINC00930, ZNF790-AS1, STK32A,
MIR5000, HK2, CEP83, ANKRD36BP2, MIR4436A, VSNL1, ZNF229, ZNF180, DTNB, CENPO, PTRHD1, POMC, MIR1301, TP53I3, FKBP1B, FAR2P1, PFN4, WDCP, ITSN2, LANCL3, LOC654342, MFSD2B, TMEM233, SF3B6, IMMT,
KDM6A, ST3GAL5, ASXL2, ZNF567, NFKBID, APLP1, KIRREL2, CAPNS1, SMC6, SUCLG1, ADCY3, DNAJC27, LRRTM1, ELMOD3, MIR4264, REG1CP, REG3A, ANKRD30BP2, USP31, SCNN1G, NDUFAB1, XPR1, LOC728752, ZNF566, CR1,
SYNE4, FAM228B, RCL1, FAM228A, RAB11A, C15orf61, IQCH-AS1, SKOR1, LOC145837, RPLP1, CALML4, CLN6, KIF23, FEM1B, LCTL, PPIB, SNX22, IGDCC4, IGDCC3, PARP16, MIR4511, PDCD7, CLPX, UBAP1L, KBTBD13,
SPG21, DENND4A, ANKDD1A, CILP, RASL12, SLC51B, PIF1, PLEKHO2, MOXD2P, SNAPC5, SNORD16, RPL4, SNORD18A, SNORD18C, SNORD18B, SCARNA14, ZNF112, ZNF235, ZNF227, ZNF233, TIPIN, PRSS58, DIS3L, ACTR3BP2, EIF3M,
DEPDC7, CCDC73, PRRG4, ZNF428, SRRM5, ZNF576, CADM4, CIAO2A, SNX1, TAS2R38, ETHE1, LYPD3, ZNF575, PHLDB3, IRGQ, PINLYP, SCNN1B, B9D2, EXOSC5, TMEM91, BCKDHA, TGFB1, CEACAM8, CYRIA, AP4E1,
DCAF13P3, BAGE, USP50, USP8, GABPB1-IT1, HDC, TRPM7, DTWD1, CEACAM22P, EVA1A, GCFC2, FGF7, MATN3, LDAH, GDF7, TTC32, OSR1, LINC00954, RHOB, MIR4757, LAPTM4A, APOB, EID1, DNMT3A, SPAG16
